# Primary somatosensory area, upper limb, layer 5

Organism: Mus musculus (genes given as human orthologs)
Source: Harmonizome dataset Allen Brain Atlas Adult Mouse Brain Tissue Gene Expression Profiles
Set type: tissue
Association: gene-tissue associations by differential expression of gene across tissues
Measurement: gene expression by in situ hybridization

High expression (622):
ATP1A1, MAST3, ATP2B2, LY6E, NCF2, BOLA1, BRSK2, PTER, TMEM14A, HOXD12, NETO2, ACTR1B, TMEM220, RAMAC, KLK9, AFAP1L1, SLC26A1, MTX1, DCBLD2, CDH12, NIPAL2, PCDHB4, MLLT3, RPAP3, MAPK10,
POP5, CBX6, ACRV1, HORMAD2, UGT2B7, EXOC3L4, KIF20A, FAM47A, ABCD2, C1R, EHF, FMR1, PRSS33, KCNH7, RORB, CUX2, TICAM2, E2F8, TMEM215, AOC3, PDCD1, CASZ1, DPP8, DHX16, BORCS6,
ARL13A, ATOH8, OR11L1, NAPA, DIAPH3, QTMAN, HES5, IL18, BRIP1, ZNF382, GABRR2, CSTA, TRIM27, RAPGEF1, WHR1, DRP2, ADAD1, MAN1C1, AMDHD1, GIMAP1-GIMAP5, SLC34A3, PAPLN, ZBTB45, CATSPERZ, MYLK3,
MYO18A, VMP1, OPCML, NCBP2, SLC34A2, SYTL2, GABRG2, PUDP, UNC50, TMPRSS11E, KEL, GPA33, SPAM1, ZBED3, PRADC1, ZC4H2, PIP4K2A, EPOP, LYPLAL1, G2E3, NRN1, ST6GALNAC6, LY86, RFTN2, LIN7B,
DEF6, ARHGAP45, CHCT1, AOPEP, RETREG2, LRP1, BMP1, PDE8B, GNL1, KCNQ5, BRINP1, GASK1B, PPP3CA, MTFR1L, SORT1, CEP20, UTP25, TMEM116, KRT77, ATG4C, NRN1L, POLL, HCFC2, ITPA, TMEM42,
ACYP1, CHMP7, PAK5, IRF5, HHIPL1, OMP, STAP1, MRPL48, TAMM41, UXS1, TRMT61A, CDK8, TTC23, AGK, DPY19L1, AP4S1, OR10S1, TRIM40, POLR2G, ZFAND4, KLK5, ESPNL, ABRACL, IFT70B, C2orf69,
ZSCAN5B, PPP1R37, PGK2, C11orf87, LAMP5, NUDT3, MSH5, HERPUD1, VPS8, PGAP3, WASHC5, GBP4, JDP2, TRAK2, MELK, KALRN, SCN1B, OR56A3, RETREG3, TMEM52, HS6ST3, PDK1, CCIN, PPME1, LMTK2,
PPM1L, IPO7, ADAM33, HDDC3, LRRC57, LASP1, SPAG5, PIP5K1C, SLC10A2, RWDD4, MLIP, APBA3, BHLHE40, FADD, PEX16, PRRG3, RIMS1, RAPGEF6, GNRHR, KIFBP, ZDHHC2, UBE2B, SAMM50, CEP15, TTLL11,
XRCC4, TSEN34, ARL6IP5, DPPA5, ATF7IP2, RHOBTB2, MEDAG, FBXL20, C11orf68, HMGCL, SPATS2L, GOLGA2, TBC1D20, ZIC4, POLI, CFAP91, RIMBP2, BUD13, PRM3, CENPK, CCNG1, GABRA1, CLDN23, TM9SF3, HPGDS,
HOXC12, PIR, GSG1L, RBSN, STARD8, ESF1, EYA4, ALAS2, FCER2, KCNH5, FGFR1OP2, RIPK1, SYP, KATNAL1, KCNS2, SIX6, MSRB1, NT5C, ADRB1, ZNF239, HECW2, HR, DLGAP1, TTC7A, MON1B,
MYL2, SLC30A4, PDZRN3, NLRP4, PCNX2, IL1RAPL2, KCNK6, DYNC2I1, PAK1, CCDC166, ADAM2, GIPC1, DTWD1, RTN1, KLHDC1, TAPT1, SPINK1, TRIM54, TPPP, CCR9, CCL13, GBP5, EID2, NYAP2, NOL4,
TAAR9, MRPS18C, ABHD17A, HGF, PLXND1, GPR119, PITX3, SQOR, SORL1, PPP1R21, RAD51C, PCDHB12, PREX1, IL17RA, CLEC7A, TSPAN5, PKNOX2, PTN, SLC30A10, SMTNL1, MNX1, SPIB, RAPH1, DCAF5, KLF14,
SNAP25, COMMD4, ACVR1C, GPR158, FOXC1, MBNL3, SEMA3G, DNASE1L2, COL19A1, WWC2, TSPAN11, H2BC18, TBC1D30, DMAC1, AP4E1, RHBDD1, METTL3, TNFRSF8, ACAP3, SMC1B, SPIRE1, MIB1, PRKAG1, FLRT1, SLC39A10,
GSC2, SLC2A13, SLITRK4, ARL15, ARIH2, ABHD15, MRAS, EPB41L2, MTPN, EXT2, LINGO1, GCM2, EGLN1, SPAG9, HOXA7, MAP3K8, SDHAF3, FSTL4, ABCB6, ANXA11, PRICKLE1, SPTLC3, RAB1A, FAAH, MAGI3,
KIAA1549L, BAG5, PPIA, SEH1L, FBXL2, RSF1, DACT2, EPHX4, EID1, MMADHC, PNLIPRP2, UBE2G1, SEMA4F, NET1, IFI16, SPPL2C, PSRC1, SFRP5, CIT, HAO2, ARFGEF3, KRT12, ARC, WDR82, MYRIP,
PADI3, ZNF281, ARL8B, KCNB1, CDC40, DKKL1, TFAM, NRAP, SOST, CACNB3, TRIM42, NECTIN3, LRRTM3, LNPK, FAT3, ULBP1, BTBD8, ZRANB3, USP31, ZNF416, DNAJC28, NCEH1, IRGQ, DUOX1, SOAT2,
EPOR, NEU1, ZDHHC8, PYROXD2, MSC, CYRIB, TPR, UBAP1, TAP2, WEE1, CTPS2, SLC25A34, LNX1, TUSC2, DENND5B, NQO1, NRL, CHRNG, RNF214, SULT1C2, CDC26, DNM1L, SLX4, LDLRAD4, DNAJC14,
DARS2, OPN1SW, GIT1, TRAPPC6A, SRA1, TMPRSS15, KLHL20, MOV10L1, PPP1R35, MYO3A, ADTRP, BCAS2, PIP4K2C, TET3, INSM2, ZPBP, GAL3ST4, SNX12, B2M, LTB, ARHGAP20, ACOT1, SEC13, WASF2, ANGEL1,
SNTG1, MICAL1, COCH, TWIST1, ING2, CTNNA2, ZNF507, TSNAX, CACNG2, PPP2R2C, WDR83, R3HDM1, FAM110D, CUL9, ARHGEF25, EGFL6, RGS4, OTOR, TNFRSF11A, DUSP3, MBD1, IRX6, CACNG3, CFAP95, WNT10A,
DMTN, PLD4, SEPTIN1, SIDT1, KLHL30, ZNF317, STARD3, H2BC7, OR8I2, HACD4, BEND7, DDX19A, LPCAT4, ADAMTS9, SYT14, C15orf40, ADAM20, COQ9, SELENOW, LPXN, SDR42E1, GCA, ARHGAP15, INTS15, CPS1,
RBBP4, RFC5, PLA2G2D, CYTH2, DPP3, C9orf50, SACK1G, SNX2, ATXN3, TMEM88, CCDC9, GATA5, TEKT3, CSTF1, SELENOK, DOCK7, UMODL1, MOCS3, HM13, HOXB2, PRELID2, RTF2, MAP9, MRPL36, UNC13A,
CHRND, ARPP19, NANOS2, CDK6, LRRC4C, TNFAIP6, WNT9A, NME4, DKK2, ALDOA, YKT6, IL40, FBXO34, EMC4, GLT8D2, TTI2, AHRR, WSB2, FHOD3, GTSF1L, ADRA1D, GLYCTK, FYRD1, LRRIQ1, CHRNA1,
MAP4K1, MERTK, TMEM196, GAS2L3, CASP16P, HLA-A, CD72, FMO5, MPIG6B, CCL21, MFSD11, RASAL2, ACO1, MYF6, CHP2, SEL1L3, RAI1, TAAR2, LOXL3, SEPTIN6, RALBP1, PIWIL1, SPATC1, SORCS1, FBXL3,
NNMT, PLEKHA4, CXXC5, ADAP1, SLC2A2, CCNG2, SLC35G6, CZIB, RLN3, HPS6, SLC30A3, TIMM13, ZNF648, ARFGAP3, FCSK, PPFIA3, NOC4L, AMD1, LKAAEAR1, CNOT7, PLCXD2, SHISA5, GDF7, ATP6V1G2, YPEL3,
XPO5, LACTB, RDM1, SPTAN1, ANKLE2, CUEDC1, TMEM132D, RB1, TAF2, TLK1, DPH1, FOXRED2, EIF2AK1, SLC4A11, LOC100505767, SPSB3, RAB6A, LPIN3, FOXO3, SOX30, PDAP1, RTN4R

Low expression (727):
FGF21, GSX2, STRA13, CCDC106, TUBE1, MAP3K1, ATF3, NFIL3, TMEM247, VPS35L, NR2E3, GLB1L3, CDKAL1, TAS2R7, MOGAT1, FOXF1, SRPRA, WWTR1, NTS, VEGFD, TULP4, DNAJC5G, MICALL2, NAB2, AAR2,
HIGD1A, APOOL, CACFD1, MMP15, C1QL2, ZIC5, SHROOM4, DNAJC19, TIMP3, JUNB, HLA-DQA1, PDE1C, VIL1, GPX7, RINL, IFT172, MLC1, CYP2E1, VPREB3, TMPRSS11D, UMOD, BTD, SKIDA1, HOPX, SYTL3,
STAT3, PELO, RFTN1, TFPI, SLC5A2, VAT1L, SLC22A24, FZD8, C5, SHQ1, SHISAL1, EMC9, PPP2R2B, GRAP2, MSX1, SHC1, NPR1, ATP11A, ZFPM2, TEX55, GNG11, CD109, CBLN3, FBXL4, IL17RB,
FHL1, CLDN7, OR4C3, SNX4, MOSPD1, DENND6A, GRXCR2, ZMPSTE24, LRRC42, AXIN1, TMEM236, PARVG, ADCY5, ASB6, NR4A2, MFNG, ANKUB1, CTLA4, GABARAP, GUCY2D, CCDC77, DKK4, RIPOR3, PDLIM2, GMPS,
OR51T1, ELMO1, FGB, ZNF208, LVRN, SNX20, HMGCS2, AQP4, FAM89B, DAAM2, PLSCR4, EXOSC1, UBALD1, GLUD1, CHST2, GPR171, GPRC5B, STYXL1, KLKB1, AXL, ADH7, RAI14, PCBP3, SOS2, DACH2,
ANKRD60, NFYC, FOLR2, MAP3K20, BEX3, DNAI7, GNAT1, ZBTB41, BMP5, PPM1N, CD99L2, TRIM24, IKZF1, IGF2, ADAT2, SHD, OR11A1, CHDH, BPIFA1, TAPBP, CASS4, GCH1, THUMPD1, AMIGO2, JARID2,
CHAD, LRAT, RAD51AP1, MAGEB1, MKI67, MAP3K4, CCRL2, DCP1B, TMUB1, UNG, APEH, LHFPL3, ANKRD10, GDPD2, CHEK2, TGFB3, PHGDH, CARHSP1, STX16, GFRA1, MAGED2, GFAP, MAPK3, PAWR, TLR8,
SCAPER, CYB561D2, TRIM25, FGFR1, SMOC1, ABCA12, MKRN2OS, PRSS45P, ARL10, LGALS3BP, HTR2C, UFC1, GALNT17, TMEM267, IL5, SLC13A3, SPARC, NDUFB4, ODF2L, FADS1, CTNNB1, ZNF24, TMEM176A, MAB21L2, POU4F1,
CDS2, IQCF1, PLD2, SCAND1, ACTR5, PRKAB1, PPP4C, RET, FNDC11, AHCYL2, MPDU1, FLNA, RALGPS2, CD81, MACROD1, PATL2, SLC5A3, METTL14, NAPRT, DCAF10, PCSK6, OAZ2, BAIAP3, TFAP2E, TMEM184B,
SLC6A4, CFAP300, RND3, MAPKAP1, CASKIN2, ISG15, ALDH9A1, ZKSCAN5, FGD6, SLC6A9, CDKN2C, NAGA, CACNG5, PRKN, NRG4, FADS2, ITGB5, ZNF263, S100A16, TALDO1, SULT1C3, WSCD1, MT-ND3, TPPP3, S100PBP,
SLC51A, PLXNB2, LIMK2, MMAA, MSS51, RBM4, SEMA6D, DLX2, CLPTM1L, FAP, CAMP, COL2A1, CUL4B, P2RY1, PCYT2, WSB1, NCAM1, PNRC1, DNAH8, SERPINB1, PRSS38, GLUL, ARMH3, OS9, ZBTB20,
CMTM8, GLTP, IQCF5, DPPA4, RGS3, CDC42EP5, MEP1B, COL6A6, ZNF518A, TRAPPC5, COL5A2, LRRC14B, MYL12B, WNT2B, HS6ST2, METTL21A, AAMP, DPYSL3, SEC61G, DNAJC24, OR7C1, SRPRB, FBXO36, QKI, AKR1D1,
USO1, CDKN1A, PCDHB1, CBX5, TMCO5A, NKIRAS2, FAM76B, MS4A3, IGDCC4, RGS16, TMEM252, SPO11, KLHL34, PRR18, SDC4, SPOCK2, PRMT2, CD320, PAIP2B, MICU2, FREM2, NRSN2, STARD5, IGHMBP2, TRIM39,
YTHDF2, NUF2, IRAK1, OR1J1, TIMCC, E2F4, WDR1, ECH1, D2HGDH, TSPO, TRAF5, JUN, HTR4, POLR2M, NDRG2, CMBL, WDR6, TRAP1, MGP, ADGRG1, IL17RC, VPS4A, EFNA3, CPN1, CD247,
RAB3IL1, TXNIP, GNG7, RSU1, UCK1, PCDHB14, DBI, NDUFV3, ADAMTS16, YWHAQ, PLXDC2, LATS1, DMTF1, ADHFE1, IDNK, ARRDC1, SLC35B2, PLA2G1B, NPHS1, ADCY3, UBE3A, THSD7B, ZNF217, TMX1, SLAMF7,
CRABP1, PJVK, EPCIP, FSTL1, ABAT, ADAM28, SELL, CHRM5, ECI1, PARP16, RNF128, RWDD2B, GHR, NDRG1, RPN2, DMWD, NEURL2, PGLYRP2, ARMCX3, CYP20A1, CLRN3, MMP8, GUCY2F, USP18, EXO5,
CD74, HORMAD1, ELF3, SLA, RRAGA, PPIH, PLCD1, BTG1, NOTCH3, ZBTB7B, KCNK13, SLC34A1, TAS2R60, DIPK1C, TAS2R40, NRF1, GADD45G, GET1, SNTB1, BCAR1, CDCP1, NACA, TBC1D25, CRLF2, GLRA2,
CDKL4, MSTO1, LRIG1, IL21, STEAP4, CCKAR, GRK2, EMG1, ADCY7, MOGAT2, NECAB2, ZNF521, CMC2, CHD7, SON, MTR, CACHD1, GRM1, CCT4, GPR139, SNED1, NDN, CD200R1, SALL3, RASA1,
ITGB6, SUV39H2, RAD54B, DNER, KCTD4, PLK1, LMTK1, SLC18A1, GNGT1, VSTM4, FBXO24, PRSS27, ARRDC3, OR6S1, ENDOD1, SLC39A12, GPX2, CTSV, CD248, AHSG, CLDN22, ENTPD2, GYS1, N4BP2, SYT10,
UBE2G2, KLK3, CEP120, MAGT1, ANO6, GPR137, GFUS, ASPN, RPS12, PRR5L, C5AR2, PACS2, RAB22A, SLC25A3, ACSM4, SEZ6L2, SOX13, ATP5PF, TMEM63A, RNASET2, BSG, HMGA1, CNKSR3, DENND5A, SMS,
TOPBP1, ZDHHC13, MROH7, GRB10, HDGF, FASTK, SLC25A12, HOOK3, CD63, TNFRSF21, ATP5F1A, RNASE4, ATG9B, BCAN, IZUMO3, EFL1, NDUFS1, RFK, CCDC180, IPO13, TUBB3, CCL19, GK, TGIF2, HPCAL1,
MYLK, DONSON, ZMIZ1, SCARB1, SLC5A11, FOSL2, RPL35A, EPS15L1, TREML1, HEATR6, FCER1A, FAM170B, DNAJC16, CST3, CSTB, TCF7L2, SLC18A2, TH, CASTOR1, UCKL1, PLEKHB2, RCBTB2, GLO1, NOC3L, ADCYAP1R1,
ZNF423, TMEM106C, STX18, GPR45, CCDC6, TNN, PIK3AP1, G6PC1, GPAT4, NFE2L3, NUP98, PRRG4, DDC, PLK3, NRIP2, ABHD4, DMRT3, MEN1, CXCR2, PAK2, GPC3, DCSTAMP, PRDX1, LTF, RFX4,
SALL2, FIBP, HNRNPC, SPATS1, RGSL1, TEX11, MIMS1, KLRB1, MCM8, CNIH2, STAT1, SLC25A22, ELOF1, RBPMS2, GNB2, MRPL20, IMPG1, UNC45B, RHOG, VGLL1, ARID4B, GPC6, TSHZ2, ZCCHC12, PLAC8,
LETMD1, ETV3, GJA1, CALB2, CAMK2D, GALC, SAMD3, ERP29, BCS1L, KCNE4, CD1D, LMAN2L, CHFR, XBP1, SELENOP, PIK3R3, GPHN, CDH2, ISLR, PRDX6, EDN3, G3BP1, EML3, SOX10, MYOC,
BRD8, SLITRK6, DTX1, PHKB, SEMA6A, MFSD6L, PLP1, AGAP3, CRAT, SLC16A9, ITGB1BP1, ASCL1, GPR37, HDAC11, SFXN1, RTL4, TRABD, ENTR1, LOC101929327, AIDA, RANBP6, TMEM171, AP4M1, MED9, TENT4B,
CFAP107, CLIC6, KRT81, RAN, UMPS, UBASH3A, CYTH4, WNT7B, RPS27L, PBDC1, BRWD1, GTF3C2, RNF151, LRIT1, RXRB, SLC6A11, C1orf53, ATP11C, MARCKSL1, PHLDB2, ADORA3, C16orf95, CHODL, PBX1, RBM6,
MAG, JUP, NIT2, REXO2, SNAP91, USP50, MSMO1, FAM229B, MZT2A, ATP1A2, INSIG1, COPB2, TM9SF4, LGMN, UBE2V2, A2M, SLC27A4, CNN3, LRRC8A, DCN, LILRB3, GOLGA5, FIGN, GSTP1, TMEM14C,
UROS, HAT1, GRIK1, UPF1, KIF5B, RPS24, NICN1, MYH7, CHORDC1, SNX22, HGH1, USP53, UBQLNL, ZNF219, ITSN1, GPN3, HPSE2, COL6A1, FRRS1, SLC4A8, NHSL1, FZD5, TMBIM1, TAF13, DUSP11,
EDDM3B, CACNB2
